Transcription factor: NEUROG3 (neurogenin 3)
Species: Homo sapiens
Database: ChEA3 tissue library, upper GI
Content: genes co-expressed with the factor in samples of this tissue

Co-expressed genes (300):
TRAV24, RP11-46D6.4, RP13-228J13.6, OR7E102P, RP11-263I1.1, RP11-218E15.1, HDGFL1, RP11-167P22.5, RP11-216F5.1, AC004870.5, SPDYC, LA16C-349E11.1, MTND5P15, RP13-401N8.3, RPS20P20, NUDT19P3, GTF2F2P1, RP11-349G13.1, RP11-2C24.5, RP11-760D2.12, CTD-2218K11.3, AC073135.2, RP11-386I14.2, AC127383.1, SLC6A13,
RP11-101B14.1, RP11-347H15.3, HNRNPA1P29, CTD-3057O21.1, DPRXP4, CTC-575D19.1, RP11-547M24.1, CLPSL2, RP11-250H24.6, TBX10, RP11-57B24.2, RP11-321C24.4, MC4R, HMGB1P19, DPRX, CTC-507E2.2, RP11-178C3.7, RP13-644M16.3, SPATA31F3, AC006033.22, TMSB4XP3, RP11-802O23.4, VDAC1P13, DEFA4, RP11-708L7.7,
TUBB8P11, TUBA3C, SSX4, SSX4B, GSC, CTA-331F8.1, GUCA2B, MRPS21P8, TTI2, RPL7AP64, RPS16P5, COX6CP10, TMEM31, KB-1125A3.14, RP11-109N23.5, CTD-3236F5.1, SNRPCP20, PEBP1P2, TUBB8P8, RP11-52B19.1, SLC22A2, MTATP6P7, CTD-3088G3.4, DDX3P3, RP5-831C21.1,
RPL4P3, RP11-382N13.4, RP11-378J18.10, RP5-862P8.3, AL355480.4, TMEM95, SLC16A8, MTND4LP9, RP11-303G3.9, AC011406.2, RP11-9M16.3, RP11-515C16.1, CYP46A4P, SPINK4, ISCA2P1, RP11-466G12.3, PCDHGB1, CXorf66, RP11-91A18.1, RP11-1365D11.1, SYNDIG1, AC079741.2, RPS23P3, AC098831.4, CTC-459F4.6,
B3GNTL1P1, RNF151, KB-1517D11.2, SETP10, LRAT, RP11-158I9.1, PSG2, RP11-168A11.4, RP11-631M6.3, XCR1, NPM1P26, EIF4EP1, CDY7P, RP11-861E21.3, PLET1, AC069213.4, MAP1LC3P, RP3-405J10.2, YAP1P1, RP11-212D19.4, AC021876.4, LAMTOR3P2, RP4-687K1.2, AC008694.2, KLF14,
PRRG2, RP11-525G12.1, RP11-201O14.1, RP11-631M6.2, HSPA8P6, PPIAP2, RP11-744D14.1, KCNK16, RPS15AP3, NECAP1P1, MTND2P2, RP11-305B6.1, RP1-72A23.3, MYO10, UBE2HP1, COX7A2P1, RP11-26J3.4, CT45A6, AC018512.1, PAX4, SMIM43, AQP12A, RP11-665E10.3, AC022153.1, RP11-220H4.6,
CTC-360J11.5, AC078899.4, CTD-3162L10.5, AC066615.1, MTCO3P27, RP11-383F6.1, MTND4P10, TENT5D, DNAJB6, RP5-1057J7.1, MRPS11P1, RPS3AP50, RP3-461P17.6, RP11-386M24.5, CRHR1, CCNE1, C1orf185, NMUR2, PPP6R2P1, GOLGA2P8, HSPD1P14, SOD1P2, SPANXN3, AC099535.4, CH17-64J14.6,
HMGN1P7, RP11-640N20.1, FBXW11P1, FILIP1L, RPL23AP27, HOGA1, RP13-1056D16.2, NCALD, RP11-96J19.1, CTD-2643K12.1, CALM2P4, AL121657.4, LL0XNC01-240C2.1, PI4KAP1, RP11-15P13.1, RPL38P3, AC136352.3, ZNF519P3, PSMC1P4, AC004920.2, UBBP3, RP11-697E2.9, FSBP, RP11-492L8.1, HIGD1AP14,
XAGE5, U2AF1, RP11-27I1.6, CTF2P, RP11-43D4.2, RP11-586D5.3, ATG3P1, H3P6, TRA2A, SLC25A3P1, AHCYP8, RP11-510N19.2, RPS28P7, AC008427.2, PCNAP3, HMGN2P19, TMSB4XP8, RANP2, AC083863.5, MARK2P9, RP11-344N10.4, AC079354.6, NCOR1P3, CHORDC1, NDUFAF4P2,
RP4-612B18.3, PPIAP16, RP11-245G13.1, AC009948.7, CTB-1I21.2, BRD7P4, CTC-505O3.1, XXCOS-LUCA11.5, MTND2P5, COX6CP14, EPO, TRA2B, RP11-576N17.4, RPL23AP20, RP11-157K17.5, FEV, RP11-307E17.9, AC138744.2, RP11-447H19.4, CNTNAP3P5, RP11-361M10.4, RP4-614C10.3, FAM149B1P1, CTC-479C5.11, ATP6V1G1P3,
BHLHA9, RP11-618K16.4, H2BC19P, RNF7P1, RP11-566K11.2, GS1-531I17.3, AC024937.2, RP1-196A12.1, ID3, UBE2CP4, KLHL15, PRR13P4, RP11-248J23.7, DHDH, DNAJB4, RP13-926M18.1, RHEBL1, RP11-291H24.1, PRSS3P2, RP11-403D15.1, RP11-42O15.2, RP11-332P22.2, SRSF10, RP11-132G19.3, TLE4,
MT1P1, CEBPZ, PUM3, RP11-572M11.2, MSX1, RPL12P47, MTND6P17, RP6-43L17.1, SLC66A1LP, RP11-139G7.1, SPATA9, OXGR1, HSPH1, RP11-29H23.6, RP11-109L13.5, AC068134.10, AC133141.1, NEXN, AC079776.4, TVP23CP2, CEP295NL, PGBD3, NFKBIZ, PGAM1P6, RAB12
